Organism: Homo sapiens
Source: miEAA, GO Annotations indirect mature

microRNAs (210):
hsa-miR-4796-3p, hsa-miR-139-3p, hsa-miR-7161-5p, hsa-miR-4482-3p, hsa-miR-6819-3p, hsa-miR-497-5p, hsa-miR-5010-5p, hsa-miR-6791-3p, hsa-miR-4514, hsa-miR-6829-3p, hsa-miR-4692, hsa-miR-1321, hsa-miR-208a-5p, hsa-miR-1298-5p, hsa-miR-193a-3p, hsa-miR-335-3p, hsa-miR-20a-5p, hsa-miR-1228-5p, hsa-miR-222-3p, hsa-miR-6816-5p, hsa-miR-759, hsa-miR-19a-3p, hsa-miR-23a-3p, hsa-miR-520c-3p, hsa-miR-302d-3p,
hsa-miR-302b-3p, hsa-miR-6728-3p, hsa-miR-372-3p, hsa-miR-20b-5p, hsa-miR-6715b-5p, hsa-miR-27b-3p, hsa-miR-15a-5p, hsa-miR-4323, hsa-miR-1296-3p, hsa-miR-671-5p, hsa-miR-3692-5p, hsa-miR-302c-3p, hsa-miR-940, hsa-miR-450a-2-3p, hsa-miR-6778-5p, hsa-miR-374a-5p, hsa-miR-520e-3p, hsa-miR-4291, hsa-miR-4745-3p, hsa-miR-6090, hsa-miR-5591-5p, hsa-miR-6826-5p, hsa-miR-27a-3p, hsa-miR-3124-3p, hsa-miR-548ah-5p,
hsa-miR-519d-3p, hsa-miR-5196-5p, hsa-miR-520d-3p, hsa-miR-6733-5p, hsa-miR-4424, hsa-miR-4739, hsa-miR-6817-3p, hsa-miR-214-3p, hsa-miR-6787-3p, hsa-miR-520a-3p, hsa-miR-9-3p, hsa-miR-6740-5p, hsa-miR-6803-5p, hsa-miR-4756-5p, hsa-miR-4682, hsa-miR-1247-3p, hsa-miR-6721-5p, hsa-miR-4781-5p, hsa-miR-7151-3p, hsa-miR-424-5p, hsa-miR-3153, hsa-miR-744-5p, hsa-miR-101-3p, hsa-miR-1301-3p, hsa-miR-4665-5p,
hsa-miR-92a-3p, hsa-miR-4277, hsa-miR-4270, hsa-miR-6877-3p, hsa-miR-33b-3p, hsa-miR-193b-3p, hsa-miR-6799-3p, hsa-miR-6785-5p, hsa-miR-4287, hsa-miR-3196, hsa-miR-6781-3p, hsa-miR-6833-3p, hsa-miR-3646, hsa-miR-149-3p, hsa-miR-891b, hsa-miR-920, hsa-miR-515-3p, hsa-miR-6827-5p, hsa-miR-6830-5p, hsa-miR-6778-3p, hsa-miR-3202, hsa-miR-186-5p, hsa-miR-1236-3p, hsa-miR-1233-5p, hsa-miR-6504-3p,
hsa-miR-335-5p, hsa-miR-7110-3p, hsa-miR-9-5p, hsa-miR-6838-5p, hsa-miR-6515-3p, hsa-miR-4300, hsa-miR-7109-5p, hsa-miR-4668-5p, hsa-miR-520f-3p, hsa-miR-6726-5p, hsa-miR-1207-3p, hsa-miR-4525, hsa-miR-3180-3p, hsa-miR-583, hsa-miR-6893-5p, hsa-miR-922, hsa-miR-2682-3p, hsa-miR-451a, hsa-miR-194-3p, hsa-miR-6873-3p, hsa-miR-18a-3p, hsa-miR-4441, hsa-miR-6808-5p, hsa-miR-92b-3p, hsa-miR-6809-3p,
hsa-miR-4727-3p, hsa-miR-16-5p, hsa-miR-3184-5p, hsa-miR-552-5p, hsa-miR-486-3p, hsa-miR-302a-3p, hsa-miR-4685-3p, hsa-miR-892c-5p, hsa-miR-107, hsa-miR-1538, hsa-miR-766-5p, hsa-miR-10b-5p, hsa-miR-370-3p, hsa-miR-3609, hsa-miR-3173-5p, hsa-miR-1291, hsa-miR-3180, hsa-miR-761, hsa-miR-625-5p, hsa-miR-302e, hsa-miR-4700-3p, hsa-miR-520b-3p, hsa-miR-125b-5p, hsa-miR-15b-5p, hsa-miR-3135b,
hsa-miR-4260, hsa-miR-487b-3p, hsa-miR-1305, hsa-miR-6783-5p, hsa-miR-2117, hsa-miR-4753-3p, hsa-miR-7-5p, hsa-miR-8087, hsa-miR-3619-5p, hsa-miR-3179, hsa-miR-130b-5p, hsa-miR-617, hsa-miR-373-3p, hsa-miR-4269, hsa-miR-320a-3p, hsa-miR-15b-3p, hsa-miR-892c-3p, hsa-miR-3185, hsa-miR-526b-3p, hsa-miR-3160-5p, hsa-miR-19b-3p, hsa-miR-5572, hsa-miR-4706, hsa-miR-106a-5p, hsa-miR-6836-3p,
hsa-miR-6754-5p, hsa-miR-20a-3p, hsa-miR-7106-5p, hsa-miR-574-5p, hsa-miR-519e-3p, hsa-miR-4519, hsa-miR-4768-5p, hsa-miR-32-5p, hsa-miR-1287-5p, hsa-miR-4747-5p, hsa-miR-195-5p, hsa-miR-8077, hsa-miR-4649-5p, hsa-miR-3942-3p, hsa-miR-6752-3p, hsa-miR-548u, hsa-miR-208b-5p, hsa-miR-1275, hsa-miR-760, hsa-miR-6883-5p, hsa-miR-6739-5p, hsa-miR-6505-3p, hsa-miR-514a-5p, hsa-miR-1-3p, hsa-miR-17-5p,
hsa-miR-106b-5p, hsa-let-7e-5p, hsa-miR-6775-3p, hsa-miR-423-5p, hsa-miR-3662, hsa-miR-6729-5p, hsa-miR-6751-5p, hsa-miR-4728-5p, hsa-miR-93-5p, hsa-miR-6825-5p

microRNA set: regulation of cell-matrix adhesion (GO:0001952)
